Set: Dihydropyrimidine dehydrogenase deficiency
Species: Homo sapiens
Database: Enrichr library Rare Diseases AutoRIF Gene Lists
Set type: genes associated with a disease
Resource: https://amp.pharm.mssm.edu/geneshot/

Genes (62):
- PGC (progastricsin)
- UGT1A1 (UDP glucuronosyltransferase family 1 member A1)
- INS (insulin)
- EML4 (EMAP like 4)
- OSCAR (osteoclast associated Ig-like receptor)
- MTHFR (methylenetetrahydrofolate reductase)
- APRT (adenine phosphoribosyltransferase)
- KRAS (KRas proto-oncogene, GTPase)
- CRP (C-reactive protein)
- EZH2 (enhancer of zeste 2 polycomb repressive complex 2 subunit)
- CEACAM5 (CEA cell adhesion molecule 5)
- UPB1 (beta-ureidopropionase 1)
- MARCO (macrophage receptor with collagenous structure)
- CYP2D6 (cytochrome P450 family 2 subfamily D member 6 (gene/pseudogene))
- KARS1 (lysyl-tRNA synthetase 1)
- PPAT (phosphoribosyl pyrophosphate amidotransferase)
- ADA (adenosine deaminase)
- NTNG1 (netrin G1)
- RRM1 (ribonucleotide reductase catalytic subunit M1)
- KLF4 (KLF transcription factor 4)
- GAN (gigaxonin)
- EGFR (epidermal growth factor receptor)
- C6 (complement C6)
- GPSM2 (G protein signaling modulator 2)
- TWIST1 (twist family bHLH transcription factor 1)
- TOX (thymocyte selection associated high mobility group box)
- PALM (paralemmin)
- MIP (major intrinsic protein of lens fiber)
- SNAI1 (snail family transcriptional repressor 1)
- PTS (6-pyruvoyltetrahydropterin synthase)
- DPYS (dihydropyrimidinase)
- TLE5 (TLE family member 5, transcriptional modulator)
- ZEB2 (zinc finger E-box binding homeobox 2)
- MITF (melanocyte inducing transcription factor)
- CYP2C19 (cytochrome P450 family 2 subfamily C member 19)
- CDA (cytidine deaminase)
- C7 (complement C7)
- TYMP (thymidine phosphorylase)
- COL11A1 (collagen type XI alpha 1 chain)
- SHMT1 (serine hydroxymethyltransferase 1)
- C3 (complement C3)
- BAD (BCL2 associated agonist of cell death)
- LUM (lumican)
- RAP1A (RAP1A, member of RAS oncogene family)
- RAP1B (RAP1B, member of RAS oncogene family)
- G6PD (glucose-6-phosphate dehydrogenase)
- BID (BH3 interacting domain death agonist)
- HPRT1 (hypoxanthine phosphoribosyltransferase 1)
- ITCH (itchy E3 ubiquitin protein ligase)
- CIC (capicua transcriptional repressor)
- STS (steroid sulfatase)
- POLE (DNA polymerase epsilon, catalytic subunit)
- VAV3 (vav guanine nucleotide exchange factor 3)
- TYMS (thymidylate synthetase)
- HLA-B (major histocompatibility complex, class I, B)
- F2 (coagulation factor II, thrombin)
- UPP1 (uridine phosphorylase 1)
- DMD (dystrophin)
- BRAF (B-Raf proto-oncogene, serine/threonine kinase)
- ALK (ALK receptor tyrosine kinase)
- EFS (embryonal Fyn-associated substrate)
- DPYD (dihydropyrimidine dehydrogenase)
